Organism: Drosophila melanogaster
Source: Alliance of Genome Resources disease annotations
Evidence codes: IEA electronic annotation

Associated genes (1):
- simj (simjang): implicated via orthology, IEA based on GATAD2B (Hsa), Gatad2b (Mmu)

Disease: GAND syndrome
An autosomal dominant intellectual developmental disorder that is characterized by global developmental delay apparent from infancy, with motor delay and moderate to severely impaired intellectual development and that has material basis in an autosomal dominant mutation of the GATAD2B gene on chromosome 1q21.3.
Identifier: DOID:0070048
Synonyms: autosomal dominant intellectual developmental disorder 18; autosomal dominant mental retardation 18; autosomal dominant non-syndromic intellectual disability 18; GAND; MRD18; SEVERE INTELLECTUAL DISABILITY-POOR LANGUAGE-STRABISMUS-GRIMACING FACE-LONG FINGERS SYNDROME
Parent terms: is a autosomal dominant intellectual developmental disorder
